SLC8A2 (Homo sapiens): relations recorded in curated interaction databases

SLC8A2 interacts with GPM6A (BioGRID) [PMID 33961781]; GPR35 (IntAct/BioGRID) [PMID 28298427]; GPR37 (IntAct/BioGRID) [PMID 28298427]; PPP3CB (HPRD) [PMID 15557343]; RIGI (BioGRID) [PMID 32513696]; SLC8A3 (IntAct/BioGRID) [PMID 26186194, 28514442, 33961781]; YWHAB (HPRD) [PMID 16679322]; YWHAE (HPRD) [PMID 16679322]; YWHAQ (HPRD) [PMID 16679322]; YWHAZ (HPRD) [PMID 16679322].